Organism: Rattus norvegicus
Source: Alliance of Genome Resources disease annotations
Evidence codes: IEA electronic annotation

Associated genes (2):
- Hrgl1 (histidine-rich glycoprotein like 1): implicated via orthology, IEA based on HRG (Hsa)
- Hrg (histidine-rich glycoprotein): implicated via orthology, IEA based on HRG (Hsa)

Disease: thrombophilia due to HRG deficiency
A thrombophilia characterized by decreased histidine-rich glycoprotein (HRG) plasma levels and a tendency to develop thrombosis that has material basis in heterozygous mutation in HRG on chromosome 3q27.3.
Identifier: DOID:0111903
Synonyms: hereditary thrombophilia due to congenital histidine-rich (poly-L) glycoprotein deficiency; hereditary thrombophilia due to congenital HRG deficiency; HRG-RELATED CONDITION; THPH11; thrombophilia due to elevated histidine-rich glycoprotein; thrombophilia due to histidine-rich glycoprotein deficiency
Parent terms: is a autosomal dominant disease; is a thrombophilia
